Organism: Homo sapiens
Source: IntOGen compendium of mutational cancer drivers

Drivers (93):
- KLF5 (KLF transcription factor 5): activating, (5% of 411 samples, TCGA_WXS_BLCA)
- SF3B1 (splicing factor 3b subunit 1): activating, (5% of 411 samples, TCGA_WXS_BLCA)
- ZNF429 (zinc finger protein 429): loss of function, (1% of 144 samples, HARTWIG_WGS_BLCA_2023)
- KMT2D (lysine methyltransferase 2D): loss of function, (32% of 50 samples, CBIOP_WXS_BLCA_DFARBER_MSKCC_2014); (27% of 30 samples, CBIOP_WXS_BLCA_UTUC_IGBMC_2021); 4 more
- ARHGEF10 (Rho guanine nucleotide exchange factor 10): loss of function, (3% of 103 samples, ICGC_WXS_BLCA_BLCA_CN_2019)
- FLT4 (fms related receptor tyrosine kinase 4): loss of function, (5% of 103 samples, ICGC_WXS_BLCA_BLCA_CN_2019)
- KRAS (KRas proto-oncogene, GTPase): activating, (7% of 30 samples, CBIOP_WXS_BLCA_UTUC_IGBMC_2021); (2% of 144 samples, HARTWIG_WGS_BLCA_2023); 3 more
- CREBBP (CREB binding lysine acetyltransferase): loss of function, (10% of 50 samples, CBIOP_WXS_BLCA_DFARBER_MSKCC_2014); (15% of 144 samples, HARTWIG_WGS_BLCA_2023); 3 more
- RNF213 (ring finger protein 213): loss of function, (9% of 23 samples, PCAWG_WGS_BLADDER_TCC)
- KMT2A (lysine methyltransferase 2A): loss of function, (8% of 50 samples, CBIOP_WXS_BLCA_DFARBER_MSKCC_2014); (22% of 27 samples, CBIOP_WXS_BLCA_VALLEN_2018); 3 more
- PTPRK (protein tyrosine phosphatase receptor type K): loss of function, (2% of 103 samples, ICGC_WXS_BLCA_BLCA_CN_2019)
- ATM (ATM serine/threonine kinase): loss of function, (12% of 411 samples, TCGA_WXS_BLCA)
- TP53 (tumor protein p53): loss of function, (50% of 50 samples, CBIOP_WXS_BLCA_DFARBER_MSKCC_2014); (52% of 27 samples, CBIOP_WXS_BLCA_VALLEN_2018); 4 more | activating, (17% of 30 samples, CBIOP_WXS_BLCA_UTUC_IGBMC_2021); (43% of 23 samples, PCAWG_WGS_BLADDER_TCC)
- TSC2 (TSC complex subunit 2): loss of function, (13% of 23 samples, PCAWG_WGS_BLADDER_TCC)
- BRAF (B-Raf proto-oncogene, serine/threonine kinase): loss of function, (4% of 144 samples, HARTWIG_WGS_BLCA_2023) | activating, (6% of 79 samples, CBIOP_WXS_BLCA_BGI); (7% of 103 samples, ICGC_WXS_BLCA_BLCA_CN_2019)
- ZFP36L1 (ZFP36 like 1 zinc finger CCCH-type): loss of function, (6% of 411 samples, TCGA_WXS_BLCA)
- TRIP11 (thyroid hormone receptor interactor 11): loss of function, (8% of 50 samples, CBIOP_WXS_BLCA_DFARBER_MSKCC_2014)
- PTEN (phosphatase and tensin homolog): loss of function, (3% of 411 samples, TCGA_WXS_BLCA)
- CDH1 (cadherin 1): loss of function, (10% of 50 samples, CBIOP_WXS_BLCA_DFARBER_MSKCC_2014); (3% of 411 samples, TCGA_WXS_BLCA)
- KMT2C (lysine methyltransferase 2C): loss of function, (20% of 30 samples, CBIOP_WXS_BLCA_UTUC_IGBMC_2021); (6% of 79 samples, CBIOP_WXS_BLCA_BGI); 3 more
- FGFR3 (fibroblast growth factor receptor 3): activating, (6% of 50 samples, CBIOP_WXS_BLCA_DFARBER_MSKCC_2014); (50% of 30 samples, CBIOP_WXS_BLCA_UTUC_IGBMC_2021); 6 more
- PTPN13 (protein tyrosine phosphatase non-receptor type 13): loss of function, (11% of 27 samples, CBIOP_WXS_BLCA_VALLEN_2018)
- RAP1B (RAP1B, member of RAS oncogene family): loss of function, (1% of 144 samples, HARTWIG_WGS_BLCA_2023)
- RAF1 (Raf-1 proto-oncogene, serine/threonine kinase): activating, (1% of 411 samples, TCGA_WXS_BLCA)
- ZFHX3 (zinc finger homeobox 3): loss of function, (8% of 144 samples, HARTWIG_WGS_BLCA_2023)
- MEN1 (menin 1): activating, (4% of 50 samples, CBIOP_WXS_BLCA_DFARBER_MSKCC_2014)
- H3C2 (H3 clustered histone 2): activating, (4% of 144 samples, HARTWIG_WGS_BLCA_2023); (3% of 411 samples, TCGA_WXS_BLCA)
- ARHGAP5 (Rho GTPase activating protein 5): activating, (5% of 79 samples, CBIOP_WXS_BLCA_BGI); (3% of 103 samples, ICGC_WXS_BLCA_BLCA_CN_2019)
- CHD2 (chromodomain helicase DNA binding protein 2): activating, (9% of 23 samples, PCAWG_WGS_BLADDER_TCC)
- GRIN2A (glutamate ionotropic receptor NMDA type subunit 2A): ambiguous mode, (4% of 411 samples, TCGA_WXS_BLCA)
- NACA (nascent polypeptide associated complex subunit alpha): activating, (5% of 144 samples, HARTWIG_WGS_BLCA_2023)
- TAF15 (TATA-box binding protein associated factor 15): loss of function, (2% of 103 samples, ICGC_WXS_BLCA_BLCA_CN_2019)
- CDKN1A (cyclin dependent kinase inhibitor 1A): activating, (8% of 50 samples, CBIOP_WXS_BLCA_DFARBER_MSKCC_2014) | loss of function, (8% of 144 samples, HARTWIG_WGS_BLCA_2023); (6% of 79 samples, CBIOP_WXS_BLCA_BGI); 2 more
- CASP8 (caspase 8): loss of function, (4% of 79 samples, CBIOP_WXS_BLCA_BGI)
- HRAS (HRas proto-oncogene, GTPase): activating, (15% of 79 samples, CBIOP_WXS_BLCA_BGI); (16% of 103 samples, ICGC_WXS_BLCA_BLCA_CN_2019); 1 more
- POLE (DNA polymerase epsilon, catalytic subunit): activating, (9% of 23 samples, PCAWG_WGS_BLADDER_TCC)
- MTOR (mechanistic target of rapamycin kinase): activating, (4% of 411 samples, TCGA_WXS_BLCA)
- PREX2 (phosphatidylinositol-3,4,5-trisphosphate dependent Rac exchange factor 2): loss of function, (13% of 23 samples, PCAWG_WGS_BLADDER_TCC)
- FBXW7 (F-box and WD repeat domain containing 7): ambiguous mode, (7% of 144 samples, HARTWIG_WGS_BLCA_2023) | loss of function, (7% of 411 samples, TCGA_WXS_BLCA)
- ERBB2 (erb-b2 receptor tyrosine kinase 2): activating, (7% of 27 samples, CBIOP_WXS_BLCA_VALLEN_2018); (12% of 144 samples, HARTWIG_WGS_BLCA_2023); 3 more
- ARID1A (AT-rich interaction domain 1A): loss of function, (20% of 50 samples, CBIOP_WXS_BLCA_DFARBER_MSKCC_2014); (13% of 30 samples, CBIOP_WXS_BLCA_UTUC_IGBMC_2021); 6 more
- TSC1 (TSC complex subunit 1): loss of function, (7% of 30 samples, CBIOP_WXS_BLCA_UTUC_IGBMC_2021); (9% of 144 samples, HARTWIG_WGS_BLCA_2023); 2 more
- PIK3CA (phosphatidylinositol-4,5-bisphosphate 3-kinase catalytic subunit alpha): activating, (20% of 50 samples, CBIOP_WXS_BLCA_DFARBER_MSKCC_2014); (15% of 27 samples, CBIOP_WXS_BLCA_VALLEN_2018); 4 more
- BRCA2 (BRCA2 DNA repair associated): loss of function, (8% of 411 samples, TCGA_WXS_BLCA)
- AKAP9 (A-kinase anchoring protein 9): activating, (15% of 27 samples, CBIOP_WXS_BLCA_VALLEN_2018)
- MYH9 (myosin heavy chain 9): loss of function, (9% of 23 samples, PCAWG_WGS_BLADDER_TCC)
- KAT7 (lysine acetyltransferase 7): loss of function, (2% of 144 samples, HARTWIG_WGS_BLCA_2023)
- IDH2 (isocitrate dehydrogenase (NADP(+)) 2): loss of function, (4% of 50 samples, CBIOP_WXS_BLCA_DFARBER_MSKCC_2014)
- EP300 (EP300 lysine acetyltransferase): loss of function, (8% of 50 samples, CBIOP_WXS_BLCA_DFARBER_MSKCC_2014); (13% of 30 samples, CBIOP_WXS_BLCA_UTUC_IGBMC_2021); 4 more
- IRS4 (insulin receptor substrate 4): activating, (4% of 50 samples, CBIOP_WXS_BLCA_DFARBER_MSKCC_2014)
- RBM10 (RNA binding motif protein 10): loss of function, (4% of 50 samples, CBIOP_WXS_BLCA_DFARBER_MSKCC_2014); (7% of 144 samples, HARTWIG_WGS_BLCA_2023)
- ERBB3 (erb-b2 receptor tyrosine kinase 3): activating, (22% of 50 samples, CBIOP_WXS_BLCA_DFARBER_MSKCC_2014); (9% of 79 samples, CBIOP_WXS_BLCA_BGI); 1 more
- NCOR1 (nuclear receptor corepressor 1): loss of function, (6% of 103 samples, ICGC_WXS_BLCA_BLCA_CN_2019)
- SNX29 (sorting nexin 29): loss of function, (5% of 103 samples, ICGC_WXS_BLCA_BLCA_CN_2019)
- NSD1 (nuclear receptor binding SET domain protein 1): activating, (13% of 23 samples, PCAWG_WGS_BLADDER_TCC)
- PIK3CB (phosphatidylinositol-4,5-bisphosphate 3-kinase catalytic subunit beta): loss of function, (2% of 411 samples, TCGA_WXS_BLCA)
- RB1 (RB transcriptional corepressor 1): loss of function, (18% of 50 samples, CBIOP_WXS_BLCA_DFARBER_MSKCC_2014); (12% of 144 samples, HARTWIG_WGS_BLCA_2023); 4 more | ambiguous mode, (11% of 27 samples, CBIOP_WXS_BLCA_VALLEN_2018)
- KDM6A (lysine demethylase 6A): loss of function, (20% of 50 samples, CBIOP_WXS_BLCA_DFARBER_MSKCC_2014); (27% of 30 samples, CBIOP_WXS_BLCA_UTUC_IGBMC_2021); 6 more
- NOTCH2 (notch receptor 2): activating, (12% of 103 samples, ICGC_WXS_BLCA_BLCA_CN_2019)
- ARID1B (AT-rich interaction domain 1B): loss of function, (6% of 411 samples, TCGA_WXS_BLCA)
- ARHGAP35 (Rho GTPase activating protein 35): loss of function, (13% of 23 samples, PCAWG_WGS_BLADDER_TCC); (6% of 411 samples, TCGA_WXS_BLCA)
- TRRAP (transformation/transcription domain associated protein): activating, (15% of 27 samples, CBIOP_WXS_BLCA_VALLEN_2018); (5% of 79 samples, CBIOP_WXS_BLCA_BGI); 2 more
- ERBB4 (erb-b2 receptor tyrosine kinase 4): activating, (32% of 50 samples, CBIOP_WXS_BLCA_DFARBER_MSKCC_2014)
- RXRA (retinoid X receptor alpha): activating, (6% of 144 samples, HARTWIG_WGS_BLCA_2023); (6% of 103 samples, ICGC_WXS_BLCA_BLCA_CN_2019); 1 more
- FAT1 (FAT atypical cadherin 1): loss of function, (12% of 50 samples, CBIOP_WXS_BLCA_DFARBER_MSKCC_2014); (15% of 27 samples, CBIOP_WXS_BLCA_VALLEN_2018); 3 more
- ASXL2 (ASXL transcriptional regulator 2): loss of function, (9% of 23 samples, PCAWG_WGS_BLADDER_TCC); (7% of 411 samples, TCGA_WXS_BLCA)
- STAG2 (STAG2 cohesin complex component): loss of function, (13% of 30 samples, CBIOP_WXS_BLCA_UTUC_IGBMC_2021); (7% of 144 samples, HARTWIG_WGS_BLCA_2023); 4 more
- NFE2L2 (NFE2 like bZIP transcription factor 2): loss of function, (11% of 27 samples, CBIOP_WXS_BLCA_VALLEN_2018) | activating, (5% of 144 samples, HARTWIG_WGS_BLCA_2023); (6% of 411 samples, TCGA_WXS_BLCA)
- CYLD (CYLD lysine 63 deubiquitinase): loss of function, (8% of 144 samples, HARTWIG_WGS_BLCA_2023)
- PSIP1 (PC4 and SRSF1 interacting protein 1): loss of function, (3% of 411 samples, TCGA_WXS_BLCA)
- HSPG2 (heparan sulfate proteoglycan 2): activating, (9% of 103 samples, ICGC_WXS_BLCA_BLCA_CN_2019)
- GNA13 (G protein subunit alpha 13): activating, (3% of 411 samples, TCGA_WXS_BLCA)
- NOTCH1 (notch receptor 1): loss of function, (9% of 23 samples, PCAWG_WGS_BLADDER_TCC)
- BIRC6 (baculoviral IAP repeat containing 6): loss of function, (12% of 50 samples, CBIOP_WXS_BLCA_DFARBER_MSKCC_2014); (22% of 23 samples, PCAWG_WGS_BLADDER_TCC) | activating, (12% of 411 samples, TCGA_WXS_BLCA)
- TP63 (tumor protein p63): loss of function, (8% of 50 samples, CBIOP_WXS_BLCA_DFARBER_MSKCC_2014)
- GPAA1 (glycosylphosphatidylinositol anchor attachment 1): activating, (5% of 103 samples, ICGC_WXS_BLCA_BLCA_CN_2019)
- CSMD3 (CUB and Sushi multiple domains 3): activating, (10% of 30 samples, CBIOP_WXS_BLCA_UTUC_IGBMC_2021) | loss of function, (26% of 27 samples, CBIOP_WXS_BLCA_VALLEN_2018)
- BRD4 (bromodomain containing 4): activating, (3% of 144 samples, HARTWIG_WGS_BLCA_2023)
- CDKN2A (cyclin dependent kinase inhibitor 2A): activating, (6% of 50 samples, CBIOP_WXS_BLCA_DFARBER_MSKCC_2014) | loss of function, (6% of 144 samples, HARTWIG_WGS_BLCA_2023); (4% of 411 samples, TCGA_WXS_BLCA)
- FBLN2 (fibulin 2): loss of function, (4% of 50 samples, CBIOP_WXS_BLCA_DFARBER_MSKCC_2014)
- HLA-A (major histocompatibility complex, class I, A): activating, (18% of 103 samples, ICGC_WXS_BLCA_BLCA_CN_2019)
- ASXL1 (ASXL transcriptional regulator 1): loss of function, (5% of 411 samples, TCGA_WXS_BLCA)
- ERCC2 (ERCC excision repair 2, TFIIH core complex helicase subunit): activating, (16% of 50 samples, CBIOP_WXS_BLCA_DFARBER_MSKCC_2014); (8% of 144 samples, HARTWIG_WGS_BLCA_2023); 4 more
- FGFR1 (fibroblast growth factor receptor 1): loss of function, (2% of 103 samples, ICGC_WXS_BLCA_BLCA_CN_2019)
- RHOA (ras homolog family member A): activating, (7% of 144 samples, HARTWIG_WGS_BLCA_2023); (4% of 411 samples, TCGA_WXS_BLCA)
- SMARCA4 (SWI/SNF related BAF chromatin remodeling complex subunit ATPase 4): loss of function, (8% of 144 samples, HARTWIG_WGS_BLCA_2023) | activating, (6% of 79 samples, CBIOP_WXS_BLCA_BGI)
- ELF3 (E74 like ETS transcription factor 3): loss of function, (8% of 50 samples, CBIOP_WXS_BLCA_DFARBER_MSKCC_2014); (13% of 144 samples, HARTWIG_WGS_BLCA_2023) | activating, (11% of 27 samples, CBIOP_WXS_BLCA_VALLEN_2018); (13% of 23 samples, PCAWG_WGS_BLADDER_TCC); 1 more | ambiguous mode, (4% of 79 samples, CBIOP_WXS_BLCA_BGI)
- ETV6 (ETS variant transcription factor 6): loss of function, (3% of 144 samples, HARTWIG_WGS_BLCA_2023)
- LRIG3 (leucine rich repeats and immunoglobulin like domains 3): loss of function, (4% of 50 samples, CBIOP_WXS_BLCA_DFARBER_MSKCC_2014)
- CDK12 (cyclin dependent kinase 12): activating, (10% of 30 samples, CBIOP_WXS_BLCA_UTUC_IGBMC_2021)
- NF1 (neurofibromin 1): loss of function, (7% of 30 samples, CBIOP_WXS_BLCA_UTUC_IGBMC_2021); (19% of 27 samples, CBIOP_WXS_BLCA_VALLEN_2018); 3 more
- BRCA1 (BRCA1 DNA repair associated): activating, (6% of 144 samples, HARTWIG_WGS_BLCA_2023)
- DDB2 (damage specific DNA binding protein 2): loss of function, (6% of 50 samples, CBIOP_WXS_BLCA_DFARBER_MSKCC_2014)

Gene list: Driver genes in BLCA
Parent terms: is a Cancer driver genes, all tumour types
